# presynaptic dense core vesicle exocytosis (GO:0099525)

Organism: Homo sapiens
Source: miEAA, GO Annotations indirect mature

microRNAs (63):
- hsa-miR-5196-3p
- hsa-miR-6826-3p
- hsa-miR-136-5p
- hsa-miR-1343-5p
- hsa-miR-4433a-5p
- hsa-miR-3141
- hsa-miR-92a-3p
- hsa-miR-3135b
- hsa-miR-4652-3p
- hsa-miR-6501-5p
- hsa-miR-3974
- hsa-miR-409-3p
- hsa-miR-432-5p
- hsa-miR-525-3p
- hsa-miR-6763-5p
- hsa-miR-1260b
- hsa-miR-663a
- hsa-miR-505-5p
- hsa-miR-6852-5p
- hsa-miR-744-3p
- hsa-miR-375-3p
- hsa-miR-6799-5p
- hsa-miR-6792-3p
- hsa-miR-4700-5p
- hsa-miR-4539
- hsa-miR-128-3p
- hsa-miR-6818-5p
- hsa-miR-3652
- hsa-miR-3679-3p
- hsa-miR-8089
- hsa-miR-6791-5p
- hsa-miR-3943
- hsa-miR-524-3p
- hsa-miR-6825-5p
- hsa-miR-143-5p
- hsa-miR-615-3p
- hsa-miR-6775-5p
- hsa-miR-3150a-3p
- hsa-miR-122-5p
- hsa-miR-4667-5p
- hsa-miR-1908-5p
- hsa-miR-744-5p
- hsa-miR-4430
- hsa-miR-939-5p
- hsa-miR-541-5p
- hsa-miR-221-3p
- hsa-miR-4423-5p
- hsa-miR-367-5p
- hsa-let-7b-5p
- hsa-miR-26b-5p
- hsa-miR-3175
- hsa-miR-4691-5p
- hsa-miR-1260a
- hsa-miR-504-3p
- hsa-miR-1267
- hsa-miR-1225-3p
- hsa-miR-212-5p
- hsa-miR-331-3p
- hsa-miR-1224-3p
- hsa-miR-5090
- hsa-miR-4292
- hsa-miR-6787-5p
- hsa-miR-147a
